Curated Gene Ontology annotations of one organism
Evidence codes: ISS sequence or structural similarity

mitochondrial inner membrane (cellular component, GO:0005743)
- MT-CYB (Cytochrome b): located in, ISS

Organism: Microtus felteni
